# sensitive to staurosporine

Organism: Schizosaccharomyces pombe
Source: PomBase single-locus phenotype annotations

A phenotype observed in the vegetative growth phase of the life cycle in which cells show increased sensitivity to staurosporine. Cells stop growing (and may die) at a concentration of staurosporine that allows wild type cells to grow.

Genes whose perturbation gives this phenotype (18):
- ags1 (cell wall alpha-1,3-glucan synthase Ags1): mok1-664 (amino_acid_mutation, Not assayed or wild type, cell growth assay) PMID:10087262
- bfr1 (plasma membrane brefeldin A efflux transporter Bfr1): bfr1delta (deletion, cell growth assay) PMID:21340088
- ekc1 (protein phosphatase regulatory subunit Ekc1): ekc1-163 (unknown, Not assayed or wild type, cell growth assay) PMID:12773390
- erg2 (C-8 sterol isomerase Erg2): erg2delta (deletion, cell growth assay) PMID:18310029
- erg32 (C-5 sterol desaturase Erg32): erg32delta (deletion, cell growth assay) PMID:18310029
- erg4 (C-24(28) sterol reductase Erg4): sts1- (unknown, Not assayed or wild type, cell growth assay) PMID:1320960; erg4delta (deletion, cell growth assay) PMID:18310029; erg4delta (deletion, cell growth assay) PMID:1320960; 1 more
- erg5 (C-22 sterol desaturase Erg5): erg5delta (deletion, cell growth assay) PMID:18310029
- erg6 (sterol 24-C-methyltransferase Erg6): erg6delta (deletion, cell growth assay) PMID:18310029
- ksg1 (serine/threonine protein kinase Ksg1): ksg1-12 (unknown, Not assayed or wild type, cell growth assay) PMID:15611161
- pap1 (DNA-binding transcription factor, oxidative stress-responsive Pap1/Caf3): pap1delta (deletion, cell growth assay) PMID:9585505; pap1delta (deletion, cell growth assay) PMID:1899230
- pck1 (protein kinase C (PKC)-like Pck1): pck1::ura4+ (disruption, Null, cell growth assay) PMID:8491190
- pck2 (protein kinase C Pck2): mok3- (unknown, Not assayed or wild type, cell growth assay) PMID:10087262; sts6-8 (unknown, Not assayed or wild type, cell growth assay) PMID:1899230; sts6-8 (unknown, Not assayed or wild type, cell growth assay) PMID:9405296; 2 more
- pmd1 (leptomycin transmembrane transporter Pmd1): pmd1delta (deletion, cell growth assay) PMID:21340088; pmd1delta (deletion, cell growth assay) PMID:1349418
- ppe1 (serine/threonine protein phosphatase PP6 catalytic subunit Ppe1): ppe1delta (deletion, cell growth assay) PMID:8387356; ppe1delta (deletion, cell growth assay) PMID:12773390; ppe1delta (deletion, cell growth assay) PMID:7628434
- rho2 (Rho family GTPase Rho2): rho2delta (deletion, cell growth assay) PMID:9405296
- ssp1 (calcium/calmodulin-dependent (CaMKK) protein kinase Ssp1): ssp1-068 (unknown, Not assayed or wild type, cell growth assay) PMID:7628434
- sts5 (Dis3L2-like 3'-5'-exoribonuclease): mok2- (unknown, Not assayed or wild type, cell growth assay) PMID:10087262; sts5-7 (unknown, Not assayed or wild type, cell growth assay) PMID:1899230; sts5-7 (unknown, Not assayed or wild type, cell growth assay) PMID:9405296; 1 more
- sty1 (mitogen-activated protein kinase Sty1): sty1delta (deletion, cell growth assay) PMID:9585505

Identifier: FYPO:0000113
Synonyms: hypersensitive to staurosporine; sensitive to staurosporine during vegetative growth
Parent terms: is a increased sensitivity to chemical during vegetative growth
